Gene set: long-chain fatty acid metabolic process
Species: Homo sapiens
Database: Harmonizome dataset GO Biological Process Annotations 2023
Description: The chemical reactions and pathways involving long-chain fatty acids, A long-chain fatty acid is a fatty acid with a chain length between C13 and C22. (Gene Ontology, GO_0001676)
Link: http://amigo.geneontology.org/amigo/term/GO_0001676
Set type: biological process
Association: gene-biological process associations from curated gene annotations
Measurement: association by literature curation

Genes (79):
- ABCD1 (ATP binding cassette subfamily D member 1)
- ABCD3 (ATP binding cassette subfamily D member 3)
- ABHD12 (abhydrolase domain containing 12, lysophospholipase)
- ABHD6 (abhydrolase domain containing 6, acylglycerol lipase)
- ACAA1 (acetyl-CoA acyltransferase 1)
- ACAD9 (acyl-CoA dehydrogenase family member 9)
- ACADL (acyl-CoA dehydrogenase long chain)
- ACOT1 (acyl-CoA thioesterase 1)
- ACOT2 (acyl-CoA thioesterase 2)
- ACOT4 (acyl-CoA thioesterase 4)
- ACOT8 (acyl-CoA thioesterase 8)
- ACSBG1 (acyl-CoA synthetase bubblegum family member 1)
- ACSBG2 (acyl-CoA synthetase bubblegum family member 2)
- ACSL1 (acyl-CoA synthetase long chain family member 1)
- ACSL3 (acyl-CoA synthetase long chain family member 3)
- ACSL4 (acyl-CoA synthetase long chain family member 4)
- ACSL5 (acyl-CoA synthetase long chain family member 5)
- ACSL6 (acyl-CoA synthetase long chain family member 6)
- ADTRP (androgen dependent TFPI regulating protein)
- AIG1 (androgen induced 1)
- ALOX12 (arachidonate 12-lipoxygenase, 12S type)
- ALOX12B (arachidonate 12-lipoxygenase, 12R type)
- ALOX15 (arachidonate 15-lipoxygenase)
- ALOX15B (arachidonate 15-lipoxygenase type B)
- ALOX5 (arachidonate 5-lipoxygenase)
- ALOXE3 (arachidonate epidermal lipoxygenase 3)
- ASAH2 (N-acylsphingosine amidohydrolase 2)
- AWAT1 (acyl-CoA wax alcohol acyltransferase 1)
- CPT1A (carnitine palmitoyltransferase 1A)
- CPT2 (carnitine palmitoyltransferase 2)
- CYP1A1 (cytochrome P450 family 1 subfamily A member 1)
- CYP1A2 (cytochrome P450 family 1 subfamily A member 2)
- CYP1B1 (cytochrome P450 family 1 subfamily B member 1)
- CYP2C19 (cytochrome P450 family 2 subfamily C member 19)
- CYP2C8 (cytochrome P450 family 2 subfamily C member 8)
- CYP2C9 (cytochrome P450 family 2 subfamily C member 9)
- CYP2D7 (cytochrome P450 family 2 subfamily D member 7 (gene/pseudogene))
- CYP2E1 (cytochrome P450 family 2 subfamily E member 1)
- CYP2J2 (cytochrome P450 family 2 subfamily J member 2)
- CYP3A4 (cytochrome P450 family 3 subfamily A member 4)
- CYP4A11 (cytochrome P450 family 4 subfamily A member 11)
- CYP4A22 (cytochrome P450 family 4 subfamily A member 22)
- CYP4F11 (cytochrome P450 family 4 subfamily F member 11)
- CYP4F12 (cytochrome P450 family 4 subfamily F member 12)
- CYP4F2 (cytochrome P450 family 4 subfamily F member 2)
- CYP4Z1 (cytochrome P450 family 4 subfamily Z member 1)
- DAGLA (diacylglycerol lipase alpha)
- DAGLB (diacylglycerol lipase beta)
- ELOVL1 (ELOVL fatty acid elongase 1)
- ELOVL2 (ELOVL fatty acid elongase 2)
- ELOVL3 (ELOVL fatty acid elongase 3)
- ELOVL5 (ELOVL fatty acid elongase 5)
- ELOVL6 (ELOVL fatty acid elongase 6)
- EPHX1 (epoxide hydrolase 1)
- FAAH (fatty acid amide hydrolase)
- FAAH2 (fatty acid amide hydrolase 2)
- FADS1 (fatty acid desaturase 1)
- GLYATL2 (glycine-N-acyltransferase like 2)
- GPX1 (glutathione peroxidase 1)
- GPX4 (glutathione peroxidase 4)
- GSTA1 (glutathione S-transferase alpha 1)
- GSTM2 (glutathione S-transferase mu 2)
- GSTM4 (glutathione S-transferase mu 4)
- GSTP1 (glutathione S-transferase pi 1)
- HACL1 (2-hydroxyacyl-CoA lyase 1)
- LTC4S (leukotriene C4 synthase)
- MGLL (monoglyceride lipase)
- PLA2G10 (phospholipase A2 group X)
- PLA2G4A (phospholipase A2 group IVA)
- PLA2G4B (phospholipase A2 group IVB)
- PLA2G4C (phospholipase A2 group IVC)
- PNPLA3 (patatin like domain 3, 1-acylglycerol-3-phosphate O-acyltransferase)
- PNPLA8 (patatin like domain 8, phospholipase A2)
- PTGR1 (prostaglandin reductase 1)
- RAPSN (receptor associated protein of the synapse)
- SCP2 (sterol carrier protein 2)
- SLC27A2 (solute carrier family 27 member 2)
- SLC27A3 (solute carrier family 27 member 3)
- SLC27A4 (solute carrier family 27 member 4)
